HDA2
Saccharomyces cerevisiae, YeastEnrichr library PPI Hubs BioGRID 2018

Set type: interaction partners of the named gene

Genes (117):
ACE2 APL3 ARE1 ARR1 ATG1 ATG14 BBP1 BNI1 BRE1 BTT1 BUD27 CCM1 CCR4 CDC48 CHM7 COG2 COY1 CTF19 CTR9 DAD2 DHH1 DIA4 DID2 DYN1 EAF6
END3 ENT2 ERP3 ETP1 FAR3 FMP27 FRT1 FRT2 GTA1 GYP5 GZF3 HDA1 HDA2 HDA3 HSK3 IME2 IVY1 JNM1 KIN3 KOG1 LAM4 LHS1 MAD1 MCM16 MET4
MMR1 MPP10 MPS3 MSH2 MUM2 NDL1 NET1 NHP10 NIP100 NNF1 NNF2 NOP53 NOT3 NUF2 NUM1 PGD1 PUF3 RAD50 RBL2 REA1 REC107 RNA1 RPT5 RSM22 SEC10
SEC9 SEG2 SET2 SGM1 SGO1 SHE9 SHP1 SKN7 SKS1 SLA2 SMY1 SNF2 SNF7 SNX4 SPC105 SPC19 SPC24 SPC25 SPC29 SPC42 SPC72 SPP381 SPR3 SSB1 STB2
STB6 SVL3 SWC3 SWE1 TSC11 TYE7 VPS20 VPS53 YAF9 YAP1 YAP1802 YCK2 YGR130C YJL113W YLR031W YPL216W YTA7
